microRNA set: mmu04350 TGF beta signaling pathway
Species: Mus musculus
Database: miEAA, miRWalk Pathways mature

microRNAs (58):
- mmu-let-7b-5p
- mmu-let-7c-5p
- mmu-miR-106b-5p
- mmu-miR-122-5p
- mmu-miR-124-3p
- mmu-miR-125b-5p
- mmu-mir-132
- mmu-miR-132-3p
- mmu-miR-133a-3p
- mmu-miR-133a-5p
- mmu-miR-135a-5p
- mmu-miR-136-5p
- mmu-miR-140-5p
- mmu-miR-145a-5p
- mmu-miR-146a-5p
- mmu-miR-148a-3p
- mmu-miR-149-5p
- mmu-miR-155-5p
- mmu-miR-15a-5p
- mmu-miR-17-5p
- mmu-miR-181a-5p
- mmu-miR-18a-5p
- mmu-miR-199a-3p
- mmu-miR-19b-3p
- mmu-miR-206-3p
- mmu-miR-20a-5p
- mmu-miR-210-3p
- mmu-miR-223-3p
- mmu-miR-23b-3p
- mmu-miR-24-3p
- mmu-miR-26a-5p
- mmu-miR-27b-3p
- mmu-miR-297a-5p
- mmu-miR-298-5p
- mmu-miR-29b-3p
- mmu-miR-301b-3p
- mmu-miR-30a-5p
- mmu-miR-30e-5p
- mmu-miR-324-3p
- mmu-miR-340-5p
- mmu-miR-34a-5p
- mmu-miR-34c-5p
- mmu-miR-351-5p
- mmu-miR-362-5p
- mmu-miR-370-3p
- mmu-miR-425-5p
- mmu-miR-449a-5p
- mmu-miR-451a
- mmu-miR-455-3p
- mmu-mir-483
- mmu-miR-503-5p
- mmu-miR-511-3p
- mmu-miR-541-5p
- mmu-miR-709
- mmu-miR-758-3p
- mmu-miR-7b-5p
- mmu-miR-9-5p
- mmu-miR-93-5p
